Gene list: ion homeostasis (GO:0050801)
Species: Drosophila melanogaster
Database: FlyEnrichr library GO Biological Process GeneRIF Predicted zscore
Set type: genes predicted for the term from their co-expression with genes already linked to it

Genes (100):
CycG crb DCTN1-p150 slo Dys Pi4KIIIalpha Apoltp Letm1 LIMK1 rtp AMPKalpha nompC mon2 cher flfl boss unc80 oc dnr1 Vav milt na shot NaCP60E bab2
beta-Spec Plp RhoGAP100F tutl Bruce Khc-73 eIF4G1 foxo Fife ras Nmdar1 Spt5 bs mbc LanB2 unc79 lap htl Atx2 rhea Fur1 trio spir AP-2alpha LpR2
ftz-f1 GEFmeso RyR Dhc64C Asx GluClalpha alpha-Spec Calx shn EndoA Ire1 CG42637 pyd Mhcl Pvr didum Dab Rme-8 sli Vps13 su(Hw) et pan CanA1 qvr
dsx zip Srrm1 Mob2 cac oxt AdamTS-A Ca-alpha1D LanB1 Scr sky syd sima Ir84a Or49a hppy pasha trbl siz DMAP1 DopEcR tud Sin3A tay cno
